Organism: Homo sapiens
Source: Probes & Drugs

Targets (4):
- CYP3A4 (cytochrome P450 family 3 subfamily A member 4): biochemical pActivity 4.9
- GAA (alpha glucosidase): biochemical pActivity 4.25
- KMT2A (lysine methyltransferase 2A): biochemical pActivity 4.45
- MEN1 (menin 1): biochemical pActivity 4.45

Compound: (+)-Usnic acid
